# Increased urinary glycerol

Organism: Homo sapiens
Source: Human Phenotype Ontology gene annotations

An increased concentration of glycerol in the urine.

Genes with this phenotype in their diseases (3):
- GK (glycerol kinase): inborn glycerol kinase deficiency (OMIM:307030, 4/4)
- FBP1 (fructose-bisphosphatase 1): fructose-1,6-bisphosphatase deficiency (OMIM:229700); Fructose-1,6-bisphosphatase deficiency (ORPHA:348, occasional)
- SLC25A13 (solute carrier family 25 member 13): Neonatal intrahepatic cholestasis due to citrin deficiency (ORPHA:247598, occasional)

Identifier: HP:0040301
Parent terms: is a Abnormal urine carbohydrate level
